Organism: Homo sapiens
Source: ChEA3 tissue library, skin
Content: genes co-expressed with the factor in samples of this tissue

Co-expressed genes (300):
WASHC2EP, RPL7P60, CTC-512J12.6, RP11-613H2.3, WDR31, ARMCX7P, ZSCAN12, CFAP74, CDHR4, MYCBPAP, ABHD1, MYT1L, LILRA2, DNAJC22, RPS6P20, PMCHL1, CYP3A43, CRYZL1, NLRP12, RPL21P50, RP11-566K19.12, HMGB1P39, Z97634.3, RP11-124D2.7, DGKB,
ADRA1A, SYT5, RPL29P24, HSD17B13, TMEM169, WDR93, LRRC36, AQP6, SLC26A8, RP11-809N15.3, UGT2B15, TCF23, RP11-849F2.7, PTGR2, AK9, BEND2, CDH17, MEFV, KCNE1, SLC51A, CTC-281F24.3, MSANTD1, AC156455.2, ZNF835, MAPRE1P3,
NLRP8, PSTK, SPIB, KCNA7, CIROZ, CFAP97D1, RP11-346I3.2, EXD1, NPFFR1, RP11-209M4.1, AC110926.4, RP11-229P13.2, RP11-466F5.9, PDCD6IPP2, ASB18, DOC2A, KCTD19, MAGIX, CEACAM22P, NOC2LP2, NOS2P3, ARMH1, SLC28A2, RP11-804M7.1, LA16C-431H6.6,
AP006285.1, AP006285.2, TTC16, WNT9B, CFAP221, GFI1B, RP4-800G7.3, LGSN, SUGT1, PSPN, RP11-58E21.1, FAM74A4, TPMTP3, RP11-333E13.4, ZNF713, FCAR, HYAL4, ACOXL, GP2, ZDHHC8BP, RP11-266I3.1, PHYHD1, RP5-1000K24.2, FRRS1L, SCIMP,
NBR2, MKRN9P, CFAP299, LRTOMT, SLC52A1, PDE4C, LINC03042, RP11-169L17.3, FFAR4, BCL2L15, PTCHD1, PRSS40A, SMIM31, TPTE2P2, POLN, CATSPERG, CSNK1A1, MPIG6B, KCNC2, LRRC49, HAMP, KLB, RP11-586D19.1, CCDC198, PTP4A2P1,
RHBG, ADGRD2, AGXT, FCRL2, TMEM266, SVOP, PRAM1, CTD-2521M24.4, PDXDC2P, PAAF1, RPL5P27, GSTT4, FAM153CP, CATIP, KLF2P4, CTRC, IPO5P1, AL354828.1, RP11-111F16.2, PCDHGA8, SIGLEC11, RP11-34P1.1, GLRA3, TECRP1, RPL35AP31,
ZYG11A, CRX, SLC11A1, CDH7, SLC36A3, NCMAP, ABCC6, SLC7A9, WBP2NL, TVP23C, MRPS17P1, WDR97, ZNF969P, MTND4P30, STMND1, LDHBP1, VSIG1, SH2D6, IYD, KIF6, ATP1A4, MDS2, RSPH10B, ARB2A, CABP4,
KBTBD12, RSPH10B2, AC004076.7, MROH7-TTC4, ACTG1P9, RPS3AP47, AC016712.1, MORN3, RPS3AP33, DRC8, PRND, CTB-134H23.3, SCN3B, RP11-466F5.6, SLC36A2, GYG2P1, CYP1A2, AMD1P4, LRRC37A9P, RP11-316M21.9, PINLYP, GPR12, TMEM191C, IL10, PDE6B,
CMB9-22P13.1, AC003005.4, UPB1, NOTO, TRIM73, AL049794.1, SWSAP1, ZNF665, PADI4, RPL21P12, GALNT9, CAPS, TASL, PTGES3L, CTA-714B7.4, SRARP, TMSB4XP4, MTND1P10, CREG2, FAM227A, ZNF843, RUNX1T1, AC073065.3, RP11-153I24.5, RP11-8L18.3,
TLR10, WDR17, AC005281.1, KLHL26, RP11-562I5.2, CLEC4C, PPP1CB, PPP5D1P, CLNK, SRSF6, ECI2, DCTN6, C2orf81, MOG, XKR5, CTC-539A10.7, RP11-44F14.1, KCNG4, ZNF385C, UBE2Q2P2, UNC13C, NPM1P33, RSPH3, SYNJ2BP, SNX5P1,
RHEX, LIX1, TSPAN19, C6orf62, CTD-3035D6.1, SPMIP5, NR1I3, RAD9B, NMUR1, SEC22B, TAF8, RP3-382I10.7, PKD1L2, AC074019.2, MED15P9, RP11-208P4.1, C8orf34, PCDHB13, FLJ42102, TMEM213, RP11-310N16.1, RPL23AP87, ADAM3A, MARCKSL1P2, PDZD7,
GALR1, IFT25, LY6G5C, FAAP24, RP11-451F20.1, RP11-791G16.2, CHRNB4, RPL3P3, SLC60A1, TBC1D27P, CIDECP1, LILRB1, SLC14A2, F2RL3, RBBP5, PDE6A, MARCKS, ST18, HMGB1P8, AC079834.1, SGSM1, CTC-543D15.1, OR51E2, LEKR1, KCNK3

Transcription factor: ZNF487 (zinc finger protein 487)
